Organism: Homo sapiens
Source: DSigDB
Evidence: PubChem bioassay activity

Targets (1):
- YES1 (YES proto-oncogene 1, Src family tyrosine kinase): Potency 1.3734 uM

Compound: 929095-18-1
